HT55 LARGE INTESTINE
Homo sapiens, Enrichr library Cancer Cell Line Encyclopedia

Set type: genes highly expressed in a cancer cell line relative to other lines
Resource: https://portals.broadinstitute.org/ccle/home

Genes (186):
A1CF, ABCC6, ACE2, ACSL6, AIFM3, ANKRD40CL, ANKS4B, AOAH, AOC1, APCDD1, APOBEC1, ASB4, ATP10B, B3GAT1-DT, BCL2L15, C3orf85, C4BPA, C9orf152, CAB39L, CADPS, CCDC170, CCDC196, CCL24, CD160, CD300LD-AS1,
CDH17, CDHR1, CDX1, CDX2, CEACAM5, CEACAM8, CEL, CFAP61, CKMT2, CLDND2, CLIC5, CLRN3, CWH43, CYP2B6, CYP2W1, CYP39A1, DEFA6, DIO3, DIO3OS, DIP2C-AS1, DLL4, DPEP1, EEPD1, ENTPD5, ENTREP2,
EPS8L3, FABP1, FAIM2, FGF20, FZD10, FZD10-AS1, GDF10, GNA14, GPA33, GPR15LG, GPR35, GRM8, GUCA2A, GUCY2C, GZMB, HMGCS2, HNF1A, HOXA11-AS, HOXA13, HSD11B2, HSD3B1, IGSF22, IHH, IL20RA, IL33,
ISX, IYD, KCNE3, KCNQ1, KDM7A, KIF16B, KLK1, KRT20, KRT23, LAIR2, LAMA2, LGALS4, LOC100128640, LOC100132234, LOC100133311, LOC100134229, LOC100134361, LOC100505933, LOC100506247, LOC100506373, LOC100506540, LOC100507567, LOC113230, LOC148709, LOC646168,
LOC646627, LRATD1, LRRC19, LRRC31, LRRC36, LRRC66, LRRC75A, LY6G6D, MAB21L3, MEP1A, MUC13, MYO15B, MYO1A, MYOM3, NAALADL2, NAT2, NCKAP5, NELFCD, NHSL1, NKD1, NOSTRIN, NOTUM, NPNT, NT5DC4, PCCA,
PCK1, PDK3, PHGR1, PLA2R1, PNLIPRP2, POF1B, PPP1R14D, PPP1R1B, PRAP1, PRDX5, PRR9, PRSS33, PTCH1, PTPRB, PTPRD, RAB22A, RGS22, RIIAD1, RNASE1, RNF43, RORA, RUBCNL, SAMD5, SFT2D3, SFTPA2,
SGK2, SHF, SLC22A11, SLC26A3, SLC38A4, SLC39A5, SLC3A1, SLC51B, SLC5A1, SLC6A20, SLC6A4, SMIM2-AS1, SNORC, SNTN, SOWAHA, SP5, SPINK1, SPMIP5, STX16, SULT2A1, SYT7, TFCP2L1, TG, TINAG, TM4SF5,
TMED6, TMPRSS2, TPSG1, TTPA, USH1C, VAPB, VENTX, VIL1, WFDC9, WIF1, XK
